Organism: Homo sapiens
Source: Harmonizome dataset DISEASES Text-mining Gene-Disease Association Evidence Scores
Set type: disease
Association: gene-disease associations from automated text-mining of biomedical literature
Measurement: association by text-mining

Genes (31):
- EXTL3 (exostosin like glycosyltransferase 3)
- TPR (translocated promoter region, nuclear basket protein)
- CD4 (CD4 molecule)
- PDE6D (phosphodiesterase 6D)
- TRO (trophinin)
- CREG1 (cellular repressor of E1A stimulated genes 1)
- CFB (complement factor B)
- CD79A (CD79a molecule)
- ASPN (asporin)
- GZMB (granzyme B)
- PRSS21 (serine protease 21)
- ICAM3 (intercellular adhesion molecule 3)
- ALPG (alkaline phosphatase, germ cell)
- ALPP (alkaline phosphatase, placental)
- ALPL (alkaline phosphatase, biomineralization associated)
- FN1 (fibronectin 1)
- CD68 (CD68 molecule)
- CFD (complement factor D)
- CCNE1 (cyclin E1)
- PRF1 (perforin 1)
- CD209 (CD209 molecule)
- MAPK1 (mitogen-activated protein kinase 1)
- CXCL13 (C-X-C motif chemokine ligand 13)
- CCR5 (C-C motif chemokine receptor 5)
- OAT (ornithine aminotransferase)
- KNG1 (kininogen 1)
- CD83 (CD83 molecule)
- NCAM1 (neural cell adhesion molecule 1)
- CD27 (CD27 molecule)
- APOLD1 (apolipoprotein L domain containing 1)
- CD22 (CD22 molecule)

Gene list: secondary syphilis
A syphilis that is characterized as the second stage of syphilis which appears from 2 to 6 months after primary infection, and is marked by lesions especially in the skin but also in organs and tissues, and that lasts from 3 to 12 weeks. (Human Disease Ontology, DOID_4157)
